Gene set: xiii
Organism: Homo sapiens
Source: Harmonizome dataset GeneRIF Biological Term Annotations
Set type: biological term
Association: gene-biological term associations from literature-supported statements describing functions of genes
Measurement: association by literature curation

Genes (23):
- CA1 (carbonic anhydrase 1)
- MASP1 (MBL associated serine protease 1)
- COL23A1 (collagen type XXIII alpha 1 chain)
- SERPINE1 (serpin family E member 1)
- PLAT (plasminogen activator, tissue type)
- F7 (coagulation factor VII)
- SERPINF2 (serpin family F member 2)
- F5 (coagulation factor V)
- COL13A1 (collagen type XIII alpha 1 chain)
- F13B (coagulation factor XIII B chain)
- CA13 (carbonic anhydrase 13)
- MTHFR (methylenetetrahydrofolate reductase)
- TMSB4X (thymosin beta 4 X-linked)
- ITGB3 (integrin subunit beta 3)
- ITGA2B (integrin subunit alpha 2b)
- FAS (Fas cell surface death receptor)
- F12 (coagulation factor XII)
- FGA (fibrinogen alpha chain)
- F13A1 (coagulation factor XIII A chain)
- F8 (coagulation factor VIII)
- CA2 (carbonic anhydrase 2)
- F2 (coagulation factor II, thrombin)
- ITGAV (integrin subunit alpha V)
